TWIST1 (twist family bHLH transcription factor 1)
Homo sapiens, TransmiR v3, literature

Activated microRNAs (14):
- hsa-mir-10a: fibroblast-like synoviocytes, ChIP, Luciferase reporter assay; PMID 22983574, 33294296
- hsa-mir-10b: PMID 20732742, 21642433, 22983574, 25597482
- hsa-mir-138-1: HEK-293T, Luciferase reporter assay; PMID 32388607
- hsa-mir-181a-1: feedback loop; PMID 21352471
- hsa-mir-181b-1: PMID 21352471
- hsa-mir-22: MCF-7;MDA-MB-231, ChIP, Luciferase reporter assay; PMID 33582945
- hsa-mir-223: PMID 21628394
- hsa-mir-3120: PMID 24011070
- hsa-mir-371a: PMID 26196741
- hsa-mir-371b: PMID 26196741
- hsa-mir-372: PMID 26196741, 20154725
- hsa-mir-373: PMID 26196741, 20154725
- hsa-mir-376c: bone marrow stromal cells, ChIP; PMID 30229694
- hsa-mir-9-1: PLC-PRF-5, Luciferase reporter assay; PMID 36669583

Repressed microRNAs (10):
- hsa-mir-205: PMID 20473948
- hsa-mir-129: PMID 26460733
- hsa-mir-200a: PMID 20473948
- hsa-mir-429: PMID 20473948
- hsa-let-7i: PMID 22407364
- hsa-mir-192: PMID 27041221
- hsa-mir-141: PMID 20473948
- hsa-mir-200b: PMID 20473948
- hsa-mir-27a: PMID 26980408
- hsa-mir-200c: PMID 20473948

microRNAs reported both ways (2):
- hsa-mir-199a-2: PMID 19029138, 24011070
- hsa-mir-214: feedback loop; HEK-293T, Luciferase reporter assay; PMID 19029138, 24011070, 26229009, 29915227

Regulated microRNAs, direction not stated (1):
- hsa-mir-199a: PMID 22942713
